# calcium ion-regulated exocytosis of neurotransmitter

Organism: Mus musculus
Source: Gene Ontology annotations
Aspect: biological process
Evidence codes: IEA electronic annotation; IGI genetic interaction; IMP mutant phenotype; ISO sequence orthology

The release of a neurotransmitter into the synaptic cleft by exocytosis of synaptic vesicles, where the release step is dependent on a rise in cytosolic calcium ion levels.

Genes annotated directly (8):
- Cacna1a (calcium channel, voltage-dependent, P/Q type, alpha 1A subunit): acts upstream of or within, IMP (occurs in CNS neuron (sensu Vertebrata); occurs in cerebral cortex) PMID:10670432
- Doc2b (double C2, beta): involved in, IMP PMID:20150444; ISO
- Rims1 (regulating synaptic membrane exocytosis 1): acts upstream of or within, IGI with Rims2 (occurs in motor neuron; occurs in skeletal muscle tissue) PMID:17124501 | involved in, IEA
- Rims2 (regulating synaptic membrane exocytosis 2): acts upstream of or within, IGI with Rims1 (occurs in motor neuron; occurs in skeletal muscle tissue) PMID:17124501 | involved in, IEA
- Snap25 (synaptosomal-associated protein 25): involved in, ISO; IEA
- Stx1b (syntaxin 1B): involved in, IMP (occurs in hippocampal neuron) PMID:18703708
- Syt1 (synaptotagmin I): acts upstream of or within, IMP PMID:21521611
- Syt7 (synaptotagmin VII): involved in, IMP PMID:26738595

Further genes annotated to more specific terms (5):
- Stxbp3 (syntaxin binding protein 3)
- Stxbp1 (syntaxin binding protein 1)
- Syt10 (synaptotagmin X)
- Stxbp2 (syntaxin binding protein 2)
- Cadps (Ca2+-dependent secretion activator)

Identifier: GO:0048791
Parent terms: is a synaptic vesicle exocytosis; is a calcium-ion regulated exocytosis
Child terms with annotated genes: fast, calcium ion-dependent exocytosis of neurotransmitter (1); presynaptic dense core vesicle exocytosis (7)
